WDR11
Homo sapiens, miEAA, NPInter mature

microRNAs (12):
- hsa-miR-125b-5p
- hsa-miR-154-3p
- hsa-miR-186-3p
- hsa-miR-200b-5p
- hsa-miR-200c-3p
- hsa-miR-25-3p
- hsa-miR-374c-5p
- hsa-miR-409-5p
- hsa-miR-429
- hsa-miR-487a-3p
- hsa-miR-655-3p
- hsa-miR-9-5p
